Transcription factor: Tcf7l2 (transcription factor 7 like 2, T cell specific, HMG box) (part 1 of 2)
Species: Mus musculus
Database: TFLink, small- and large-scale evidence

Targets (5012):
Man1a, Ctf1, Adipor2, Maoa, Rc3h1, Socs1, Nrip3, Cep290, Tnfsfm13, Hnrnph3, Mtfr1l, Ice1, Gale, Mrpl20, Mterf4, Mpp7, Dnajc13, Cyb5d1, Cpm, Fbxo48, Adk, Hnrnpul1, Zc2hc1a, Lgals7, Mif4gd,
Smc2, Smarcb1, Fra10ac1, Abhd5, Zfp277, Mlxip, Fnbp4, Zbtb18, Mvb12b, Stn1, Gramd4, Mbd3, Cmc2, Cebpzos, Pou3f1, P2ry1, Cgnl1, Slc25a40, Ddit3, Sltm, Hes1, Ccp110, Plekhb2, Cnot8, Cenpw,
M6pr, Zscan25, Mt1, Rpl7a, Tnfsf18, Ube2d2a, Max, Uxs1, Yipf5, Mtx2, Sap30, Polr2e, Mettl26, Inf2, Zfp473, Sra1, Odad3, Acp1, Polr2i, Samd4, Fh1, Slc25a25, Kdm4a, Ube2t, Septin5,
Lgi3, Abcb4, Rabgap1l, Rbbp8, Vps37d, Yjefn3, Tmem60, Ints11, Ihh, Rab7, Gm28557, Mllt6, Xpnpep3, Dot1l, Fignl1, Swt1, Cln8, Adcy3, Myo6, Ap4m1, Usp28, Elf4, Foxk2, Pdia3, Mdm2,
Tmem126a, Cyb5b, Ptpru, Cox11, Ddx59, Ubxn1, Ddx1, Gorasp2, Atp1b1, Spsb3, Lrp12, Parp11, Gpcpd1, Emp1, Rnf11, Tpst1, Sdr16c5, Cenpp, Pdcl3, Rabl6, Tcp11l2, Alkbh5, Sat1, Taf15, Cyth3,
Zfp507, Lsm8, Fkbp2, Zfp598, Ccdc47, Rad17, Tes, Shmt1, Hsf2, Prkca, Lamp1, Elane, Nmt2, Gins2, Suv39h2, Dguok, Rab3il1, Rnf103, Fancd2, Stox2, Rassf5, Vgf, Herc3, Ift74, Slc25a12,
Chchd4, Ripor2, Ubfd1, Wwp1, Irf2bp2, Pnrc1, Hdac5, Smurf2, Rps15a, Dpysl2, Nudt4, Iba57, Foxn3, Dll1, Slc35a3, Boll, Gm29427, Hspb1, Gmfg, Lsm7, Zfp84, Csnk1a1, Atp6v1c2, Frs3, Zcchc2,
Snx7, Eif2b4, Rpl12, Myh10, Cenpk, Ppfia1, Elmod2, Sesn3, Med8, Rgs9, Dolpp1, Mex3b, Stom, Tspyl1, Cdc42se1, Zhx1, Zfp142, Dlx5, Ppm1l, Ror2, Dync2h1, Prkra, Mrpl48, Rnf149, Prss36,
Hspa8, Ctdsp1, Uap1l1, Carm1, Adipor1, Rpl32, Maf, Dtwd1, Glod4, Rbp4, Sh3bp5, Ubn2, Paxip1, Mzt1, Gm826, Rapgef4, Hbp1, Rgs7bp, Mtif3, Smarca4, Ppp1r15b, Zfp768, Hspa5, Rps9, Atp5f1a,
Ankrd12, Agl, Eif2ak3, Dmxl2, Hemk1, Jun, Mcts2, Dclre1a, Epm2aip1, Mapk7, A930033H14Rik, Nppc, Gbp4, Dnaja1, Supt7l, Tatdn3, Eif2b2, Naga, Sanbr, Zdhhc16, Yif1b, E4f1, Txndc11, Pi4k2a, Evi5l,
Aldh6a1, Lysmd1, Pttg1ip, Clybl, Yaf2, Zfp959, Capza2, Rabif, Zfp687, Il20rb, Septin7, Ankrd37, Nipsnap3b, Prpsap1, Cops7b, Hs2st1, Timm17a, Thra, Fam114a1, Atf6, Elf2, Pcnx4, Ppil4, Atl2, Prim1,
Brd9, Ift140, Mogs, Cdk12, Cebpb, Asb6, Slc68a2, Park7, Gss, Rnf34, Fyn, Tacc3, Rap1b, Arl14ep, Rbm22, Ier3ip1, Rrp12, Grcc10, Atm, Snapc5, Reln, Coq8a, Syt7, Dync1i2, Mapkbp1,
Wdr75, Foxo3, Aasdh, Cox10, Caml, Tmed3, Mus81, Tada2a, Vps37a, Rd3, Nsmce1, Cd82, Mis18bp1, Nkd1, Fis1, Bcas3, Ing1, Tmbim1, Fbxo8, Kcmf1, Gpc2, Cep170, Tuba1b, Polr3c, C1galt1,
Ocel1, Rbpj, Tlnrd1, Akirin2, Cask, Csnk1g2, Fmr1, Faah, Rcan1, Nfs1, Popdc3, Mllt11, Or10ad1, Snapin, Cox4i1, Smpd3, Sema3c, Bcl2l11, Trip11, Mettl23, Sphk2, Exosc1, Grk4, Lrsam1, Slc35g1,
Abcb9, Atp5mc3, Mcm3, Jup, Insig2, Or5w19, Stkld1, Uhrf2, Siae, Prkaca, Zfpm1, Serpini1, Cep95, Commd1, Itga3, Hnrnph1, Zbtb5, Wipi1, Rbsn, Prss57, Rbm19, Tlk2, Mab21l3, Cyfip1, Adgrl2,
Vax2, Ndufb9, Hspa4, Zfyve27, Sgpl1, Dpyd, Itfg2, Fbxo46, Ndufv3, Rbx1, Gda, Pafah2, Cacnb3, Btg2, Extl3, H2az1, Pop7, Map2k3, Tigd2, Tax1bp1, Smchd1, Rps2, Tmem147, Fxyd1, Nudt9,
Cfap20, Prkar1b, Map1lc3b, Tbc1d10a, Dhdds, Spag9, Pax6, Camkv, Xpo7, Gdi2, Tmem222, Serf2, Miga2, Sh3bp4, B3galt6, Traf5, Fzd9, Nkiras2, Ajuba, Pyroxd1, Dgkq, Gm42957, Drg1, Lipk, Sugt1,
Tbk1, Plekhg1, Tpmt, Rab33b, Degs1, Banp, 4933424G06Rik, Gab2, Hif1an, Snx24, Eml6, Rab4b, Eef1akmt3, Naa12, Rae1, Il11ra1, Sox14, Dnm1, Bmp6, Sema3b, Tnfaip1, Tomm40, Smyd4, Igsf11, Amotl2,
Clcc1, Ccl7, Zer1, Asb7, Mia3, Tmem165, Zmym5, Gatad2a, Fam110b, Maged2, Gfm1, Nab1, Dram1, Mfsd8, Mtg2, Rpa1, Rars2, Fnip2, Nrep, Dux, Gpatch8, Dnai1, Prmt3, Ints2, Aldh3a2,
Cat, Arhgef7, Eif4ebp2, Trmt6, Srrt, Tyw5, Chmp1a, Tgfbr1, Zfp771, Nbeal2, Haus4, Dctpp1, Foxm1, Pate2, Inhca, Gtf2h1, Faap100, Virma, Mtmr2, Ppp1r13l, Dnajb4, Dzip3, Gtf3c5, Lsm11, Crat,
Pias4, Bok, Sox7, Dph3, Pth2r, Azi2, Ywhae, Pogz, Plekha7, Tesk2, Tmem39a, Pih1d1, Plrg1, Ift27, Sgo1, Fdxr, Unc50, Pkd1, Sgcd, Prelid1, Gm43552, Rpl17, Dda1, Ppp1r8, Rab6a,
Kat7, Fem1b, Stxbp4, Pank3, Nhsl1, Wasl, Smim10l1, Fastkd3, Serp1, Pja2, Cdrt4, Ndc80, Slc16a9, Ggact, Cisd3, Pigb, Trmt9b, Picalm, Oxsr1, Clasp1, Fxr1, Ssbp1, Dis3, Ube3d, Trmt10a,
Timeless, Ptges3l, Tmem150a, Gm15557, Hp1bp3, Atf3, Prkcz, Caprin1, Tram2, Nt5m, Timm10, Leap2, Pbrm1, Atn1, Trmt13, Phf1, Arf3, Celf1, Frmd6, Washc2, Uggt1, Man1c1, Lect2, Noct, Lmo4,
Fbxl3, Zfp655, Ubr2, Aff1, Homez, Apoe, Nsl1, Dyrk3, Hace1, Kdsr, Rab4a, Sec23ip, Coq2, Sv2a, Zfp451, Tars2, Noc3l, Psmb1, Pbsn, Naa10, Cyb561d1, Plpp1, Wwox, Ccnt2, Odf2,
Klk8, Sun1, Phlda3, Rnf4, Zfp692, Birc2, Arfip1, Atpaf2, Zdhhc12, Ankrd16, Rusc2, Cyth2, Cradd, Nrip1, Derpc, Vma21, Mex3c, Prmt5, Mrps2, Ska3, Lonp2, Nprl3, Adamtsl5, Eif4g2, Ccn1,
Zfp189, Ripk1, Sdha, Wdhd1, Wdfy1, Cln5, Gle1, Mtch2, Tmem218, Ninl, Fbxw2, Setd2, Mmaa, Dnajb11, Lgals9, Epha2, Zdhhc7, Zfat, Ttpal, Med25, Mettl8, Ninj1, Cenpt, Tk1, Safb,
Pcbp1, Mrpl18, Rps7, Fam185a, Acp3, Tbc1d9, Cfap69, Ggcx, Ilk, Pcbp2, Insig1, Taf1d, A930002H24Rik, Mpg, Mau2, Stradb, Tbcel, Dlg1, Itga9, Ddx20, Ftsj1, Abca1, Yod1, Antxr1, Ubn1,
Mocs1, Babam2, Fam53a, Hacd2, Ywhab, Apbb3, Abcb6, Ino80, Kif5b, Prc1, Grhl1, Ndufc1, Zgrf1, Ca2, Gorab, Washc4, Nudt2, Tef, Fbxo34, Arhgef1, Smarca5, Tiam1, Armh3, Scel, Ralgps1,
Lgals8, Rdh1, 2810021J22Rik, Psmd1, Suds3, Dnmt3a, Piezo1, Pnpo, Mettl13, Fkbp9, Rhot1, Zfp511, Svip, Slain2, Naaladl1, Has2, Gm527, Dbnl, Cox16, Timmdc1, Nkiras1, Zbtb25, Pigl, Cggbp1, Dnai4,
Sympk, Bod1l, Epb41, Kbtbd3, Mrgpre, Eif4enif1, Suz12, Vps11, Slc25a26, Klhdc4, Dbil5, Smad4, Srsf5, Hdac6, Ing5, Smc4, Maip1, Ciart, Col17a1, Srgap3, Bmyc, Klhl8, Tnfsf12, Paxbp1, Sec61b,
Id2, Ppp6r3, Kif11, Clpp, Apoc4, Sec31a, Akap13, Ncaph, Dcun1d3, Saraf, Eif4a2, Rmi1, Ptprd, Mbtps1, Psmc2, Chka, Ift57, Slc25a19, Ubxn8, Gfod1, Cct3, Lrp6, Marchf8, Glo1, Vps33b,
Dnaja4, Idnk, Rsrp1, Xpo6, Tm2d2, Mat2b, Ube2e3, G6pdx, Hapln4, Zfp446, Aktip, Selenoi, Ccdc34, Mapk1ip1l, Zyg11b, Mtfmt, Atp5pd, Cfap46, Bysl, Chchd7, Hax1, Eaf2, Tiprl, Plag1, Ppp2r5a,
Myo1e, Btbd8, Ip6k2, Mrpl34, Smc3, Kmt2b, Gcat, Cox20, Hyi, Napa, Scyl2, Herpud2, Ccl25, Rps12, Mideas, Mrps5, Taf5, Gulo, Slc3a2, Hmbs, Grb2, Wipf2, Wnk1, Esyt1, Usp2,
Gm49486, Birc5, Slc1a2, Lpin2, Cops5, Rpl30, Afg1l, Sipa1l1, Dzank1, Dapl1, Lyrm4, Zbtb35, Polr2b, Sumf1, Eid2b, Rps23rg1, Srxn1, Zc3h7a, Napb, Utp23, Zfp524, Emc8, Scml4, Sugp1, Wdr33,
Nr2c2, Taf1, Qtrt2, Ccnd3, Dap3, Kpna3, Proser3, Wtap, Hint3, Sik2, Mims1, Cops6, Calm2, Snrpb, Coprs, Tpm3, Hsdl1, Cuta, Etfa, Tnip1, Cacybp, Fam227b, Tspan12, Galnt2, Mrps7,
Arhgap12, Mtss2, Dido1, Fos, Nup107, Ccnyl1, Ehbp1, Atad2, Aamp, Slx4, Gtpbp1, Pkp4, Grpel2, Slc39a9, Rbm15, Slc38a6, Luc7l2, Dnajc2, Psip1, Pdk4, Fam98a, Bltp3b, Atf7, Jak1, Mrpl51,
Mysm1, Tfg, Anp32a, Fmo1, Lfng, Akap8, Clk4, Mbtd1, Bptf, 4933406P04Rik, C730034F03Rik, Tbc1d22a, Tubgcp4, Dnpep, Pkn3, Creld1, Ipp, Inpp5j, Lin52, Palmd, Adap1, Aldoa, Ankrd13c, Rock2, Spcs2,
Tle6, Dpp9, Mdh2, Cmtr2, Lipg, Gm27021, Plekhf1, Ccnk, Creb5, Sars1, Nelfb, Baiap2l1, Rab34, Cacng2, Asz1, Mtx1, Pir, Prkn, Gbp9, Psmd3, Ythdf2, Fahd2a, Unc13a, H4c1, Fbxw7,
Tm9sf3, Clint1, Rcn2, Map3k15, Dnajc5, Arl15, Haus8, Klf5, Olig1, Arih1, Wdr26, Ptges3, Maea, Mis18a, Tpd52, Nr4a1, Tlcd2, Rad51ap1, Mnd1, Plekha1, Mef2d, Gm27029, Aco2, Atg2a, Cuedc2,
Naa20, Polr3b, Saxo6, Exd1, Tmem176a, Fuca2, Glul, Ubtd1, Gga1, Zfp788, Rdh10, Ctif, Hic2, Sp4, Colgalt1, Gnptab, Icosl, Sptlc2, Isca2, Ptprs, Lmbrd1, Hoxa7, Sp3, Mtmr11, Gabrb2,
Pard3, Tmem9b, Atg2b, Wee1, Them4, Glyr1, Sod1, Psme2, Arfgef1, Atp2c1, Pold3, Ube2w, Rnaseh1, Bzw1, Serpinf1, Mrps11, Dhx34, Wdr44, Rasl2-9, Ube2k, Pih1d2, Ccnd2, Zmiz2, Ttc16, Golim4,
Icam1, Mrps33, Nol7, Ctla2b, Pkdrej, Tmem79, Tsacc, Pick1, Rnf130, Bmi1, Psmg2, Zbtb1, Tatdn2, Psmd9, Golga2, Birc6, Tmem106b, Cyp4f15, Lrig1, Dbr1, Gm42674, Ylpm1, Zfp280b, Sptan1, Abhd4,
Crem, Ro60, Smarcd2, Ap2s1, Cbfa2t2, Copb2, Adcy8, Tmem237, Rpl38, Tmub2, Btbd6, Sf1, Bbof1, Haus3, Ap2b1, Asb8, Ndufb5, Cenpv, Ak9, Fech, Stk3, Phf5a, Pdia5, Eif5, Gm29394,
Ndufaf5, Acox1, Pik3r3, Wnt11, Ftsj3, Noxo1, Zbtb20, Paics, Txndc5, Plppr2, Ssr3, Apc, Zfp128, Rbm4, Zmiz1, Nckipsd, Zcchc17, Tmem50b, Sh3bp2, Prkab1, Rpl21, Phospho1, Golt1b, Eif3a, Ap3m1,
Serpinb6a, Rab5a, Eeig1, Phb2, Nlk, Cdc42bpg, Thumpd2, Prkdc, Pnkd, Sh3d19, Nckap5, Cyp2r1, Uso1, Ralgapb, Bmp7, Ppm1g, Ndc1, Xrn2, Med29, Fanca, Thoc1, Epc1, Ostm1, Dcaf17, Ppp1r3f,
Uba52, Zfp639, Surf4, Trps1, Spsb4, Rps11, Schip1, Gm10718, Rimkla, Trim25, Nyap1, Lsm14a, Arhgap4, Mdfic, Atp5f1b, Sik3, Rabl2, Cebpa, Ttc32, Lmnb1, Mccc1, Ccl2, Auts2, Tti1, Tmem102,
Gpc1, Zfp708, Kdm1b, Dennd11, Orc3, Cfap410, Pkp3, Nfix, Krtap15-1, Arl5b, Ttll12, L3hypdh, Suv39h1, Ube2l3, Dhx36, Det1, Zfp703, Plscr1, Lhfpl7, Troap, Ect2, Dip2b, Dynlt5, Teddm2, Slc19a2,
Camkk2, Ccny, Mrps15, Zbtb47, Slc4a2, Pign, Eif2a, Rabgap1, Tmem63a, Tnks2, Mcl1, Glt1d1, Kifc2, Zfp143, Mrnip, Gsk3a, Gm28047, Tspan4, Rmi2, Ost4, Pheta2, Wdr19, Kif2a, Plekha3, Cacul1,
U2surp, Eif5b, Prrc1, Irf2, Caap1, Prrc2b, Pgrmc2, Pds5a, Rpl7, Tmbim4, Phyhipl, Mrm3, Hyal2, Atg4d, Fgf20, Thbs3, Purb, Herc1, Stk10, Rps21, Cyp4v3, Zfp24, Lmtk2, Opn1sw, Mttp,
Hmbox1, Smco1, Cldnd1, Bloc1s2, Phtf2, Usp10, Pcnp, Aprt, Sptssa, Repin1, Ube2q1, Tbl2, Hopx, Gpld1, Nat9, Gpt2, Akap11, B3galnt2, Gtf3c4, St3gal2, Tsc22d2, Cdadc1, Rad18, Katnal2, Mars2,
Clca3b, Rgs8, Dok4, Etl4, Rab2b, Zscan29, Unc119, Prex1, Yars2, Rxfp4, Cfap126, Nmt1, Csnk1g3, Bdh1, Phip, Man2c1, Chd2, Sfr1, Hmg20b, Rab11fip4, Nedd1, Top1mt, Nradd, Use1, Psma6,
Ccdc92, Entpd5, Prep, Pxdc1, Pnn, Kif24, Zswim4, Dennd2c, Hmgb2, Mgme1, Sypl1, Eno4, Zfp28, Ahcyl2, Cend1, Lysmd3, Tnfrsf11b, Krt90, Mettl25b, Gpbp1, Thap7, Nit2, Mapkapk5, Flcn, Cystm1,
Ift25, Trim23, Nars1, Atg4c, Cpsf7, Immp2l, Naa35, Apbb2, Slc30a5, Ddhd2, Ca7, Thoc2l, Mutyh, Fam149a, Cox7c, Ube2j1, Pdgfa, Ebf3, Trib1, Nxph3, Myo1b, Pum2, Itpr1, Utp18, Mtpn,
Catsper2, Wdr53, Ppih, Atg16l2, Rbm12, Zfp40, Slc1a4, Slc38a12, Vps35, Per1, Srsf9, Gm20521, Nubp2, Ints10, Tmem106a, Rad54b, Bnip3, Calcoco1, Tfdp1, Tcp1, Dgat2, Ifnar1, Rars1, Hras, Bnc1,
Tfdp2, Cactin, Synpo, Cdkn1c, Slco4a1, Ddx39b, Rps19, Ncoa2, Cdc42, Wdr1, Ahcyl1, Hdhd2, Ago1, Rcc1, Hrob, Hccs, Prcc, Mrps18c, Mindy4, Nfyc, Syt16, Relb, Bpifb1, Ndor1, Sod2,
Atp5pb, Rbl2, Bfar, Trpt1, Tmem86a, Gm10642, Fndc3a, Nr1h3, Notum, Irak3, Slc25a4, Them6, Zfp566, Ssh2, Neurl2, Zcchc7, Eif1, Zmym3, Pde7a, Tmem43, Cpa4, Ldha, Gm10762, Tm9sf2, Pigyl,
Gan, Add1, Timm13, Prr15l, Kdm4b, Pitpnc1, Cbx4, Akap10, Crocc, Rfx2, Asxl1, Tfpt, Nfu1, Msrb3, Tmtc4, Ogfod3, Ccdc127, Apobec4, Siva1, Txndc17, Kpnb1, Trim59, Mea1, Sgsh, Hid1,
Twf2, Zfyve26, Ttc21a, Zfp354b, Otx1, Fndc7, Celf3, Tbc1d13, Eepd1, Trmt10c, Nfya, Eri2, Tars1, Klhl12, Phka1, Derl1, Carmil1, Adgra3, Tmem42, Cnn3, Spry1, Acad9, Clec16a, Erap1, Brd7,
Ddx24, Hibadh, Ndrg1, Nt5dc2, Derl3, Crk, Tpra1, Ddx27, Hagh, Pafah1b1, Nek11, Tacc2, Rpl35, Mettl1, Usp8, Sel1l, Arcn1, 4933430I17Rik, Cdx2, Rnf31, Akip1, Lemd2, Pdlim5, Dock7, Mtbp,
Sox17, Lbhd1, Adi1, Ferry3, Habp2, Efnb2, Plekhg3, Cycs, Zfp62, Mtus1, Ttll10, Ofd1, Cdc37l1, Prss41, Ppp1r21, Gm43720, Ptms, Hmgxb3, Rell1, Stxbp3, Slc35a4, Calml3, Scamp5, Mrps26, Mnt,
Mitf, Pin4, Zbtb49, Dpy19l3, Cnnm2, Gmds, Marchf7, Mmadhc, Ankrd39, Cep128, Mlh1, Prorsd1, Kifc5b, Ski, Gm20458, Nme1, Tcaim, Pcyox1l, Tfcp2l1, Misp3, Gpr19, Arhgef37, Arid1a, Nptx2, Mast2,
Taok1, Rufy3, Thada, Ugdh, Lgals12, Srrd, Kpna2, Hyou1, Asph, Frg2f1, Ciao3, Cenps, Hip1, Ndufa11, Cyp1a2, Kcnk5, Npm1, Gm5617, Pcgf1, Sar1a, Myd88, Blvrb, Pla2g15, Usp16, Slc5a6,
Grk2, Slc25a30, Atp5f1d, Lman2l, Ehd4, Rnf24, Osbp, Myef2, Cdc26, Xpo5, Snhg16, Cebpg, Clba1, Inpp5f, Dhrs13, Dhx29, Pisd, Ubqln1, Zbtb14, F8, Fam107b, Pkn2, Prdm4, Nek8, Ank1,
Sh3yl1, Psma2, Cbl, Map4k2, Alg5, Lipe, Fstl3, Golga5, Arhgef4, Castor1, Ankhd1, Trp53inp1, Ube2d3, Tpm1, Sirt6, Nmd3, Hspbp1, Rorb, Nipsnap2, Cpne1, Top2b, Wdr7, Sec24a, Eef2kmt, Xpnpep1,
Jade2, Rmdn1, Arid2, Selenof, Parva, Chek1, Pcna, Clasrp, Rcor1, Fam131a, Brat1, Creb3l3, Wsb1, Trappc13, Bach2, Sntg2, Rps6ka5, Klf9, Trmt1l, Mcm7, Atp8b2, Cmc1, Gpbp1l1, Rpl18, Mapk9,
Ankle2, 6430548M08Rik, Slmap, Zfp592, Midn, Sema4f, Brix1, Xrn1, Mterf3, Plaat1, Myl12b, Npat, Cdr2l, Pla2g12a, Metrnl, Psmb2, Serpinb11, Scmh1, Alyref, Abca2, Pik3r2, Ppp1r35, Rps27a, Arl2, Uts2r,
Exoc1, Pck1, Map4, Cox5b, Lrrc56, Zswim1, Tmem51, Sf3a1, Rps8, Tbc1d5, Nsd2, Abr, Upf1, Nop56, Scly, Zfp574, Pts, Pmpca, Nptn, Etv6, Ngly1, 2310022A10Rik, Pdrg1, Calhm4, Zpbp2,
Dcaf15, Ces2e, Rnf208, Mospd3, Tarbp2, Gm20715, Zbtb9, Slc16a5, Trap1, Syvn1, Tbrg4, Map3k14, Cnot9, Armc8, Dlgap1, Bcas1, Abhd2, Cmtm6, Cep120, Cars1, Stk25, Ssb, Ggt6, Tbc1d7, Mrpl41,
Sack1a, Polrmt, Emsy, Dock8, Polr3f, Stag3, Ccdc126, Fyco1, Gm11175, Cndp1, Cog7, Eif4g3, Plpp5, Pusl1, Perp, Cnot11, Fbxl14, Rbm47, Zfp868, Crot, Pdia4, Chmp5, Fn1, Isca1, Rorc,
Dus2, Mob4, Trappc1, Abcb10, Golga3, Styxl1, Rhoc, Adh5, Kmt5a, Tfam, BC024978, Srd5a3, S100a3, Adnp, Zbtb45, Hsd17b7, Rnaseh2a, Ndufb11, Psmd8, Rnf44, Pdcd5, Gcdh, Arfgef2, Fosl2, Id3,
Rpl37, Ptgr3, Exosc7, Cmpk1, Usp33, Paxx, Atxn2l, Eif4h, Pfkfb2, Zfyve21, Aagab, Topbp1, Ccng2, Pals1, Nip7, Mff, Churc1, Dgkz, Abhd18, Asb1, Enkur, Opa1, Ppig, Rps20, Pcnt,
Pex7, Rsrc2, Ddx31, Cep55, Gtpbp10, Nav2, Sidt2, Ikzf5, Agpat3, Proser1, Cdc14a, Ccdc88c, Ndel1, Ankrd65, Slc61a1, Aasdhppt, Nsf, Herpud1, Zmynd19, Haus6, Entpd6, Tns1, Slc25a14, P4ha2, Tnfsf13b,
Ints6, Sh2b2, Fundc2, Camk2d, Mix23, Sae1, Sptbn4, Rab36, Scnm1, Lrrc18, Vbp1, Parp10, 4930563M21Rik, Arl6ip5, Gm5464, Arl8b, Taco1, Ccdc62, Cep112, Rhog, Dstyk, Lrrc45, Rps23, Afdn, Hnrnpdl,
Lhpp, Usp39, Calm1, Usp22, Sinhcaf, Tmem65, Ncdn, Hsp90b1, Nelfa, Rpf2, Vps4b, Tstd2, Cdc5l, Nolc1, Whamm, Tmcc1, Gm5148, 3110001I22Rik, Pdxp, Pnrc2, Cmss1, Dctn2, Ptgs2, Metap1d, Tbx20,
Slc38a2, Ercc6, Ttll13, Stag2, Cyp20a1, Rasal2, Dck, Ifrd1, Hnrnpab, Litaf, Fbxo45, Bsg, Tmem129, Zfp652, Atxn2, Lrrc75a, Srebf1, Ptpn1, Mapk6, Ppip5k1, Mrpl15, Mrpl33, Creb3, Shc1, Actl6a,
Pced1a, Dph7, Tex261, Cc2d1b, Mon1b, Rragc, Hmgxb4, Zfp667, Fdx1, Uap1, Kpna4, Pdcd6, Flvcr1, Slc20a1, Ptbp2, Ctsa, E2f8, Pink1, Angptl8, Rexo4, Pycr2, Ift46, Hspg2, Fgfrl1, Ciao2b,
Ears2, Anapc4, Zfp710, Cry1, Trafd1, Ap3s2, Ndufb7, Ncapg2, Rfwd3, Relch, Tubg1, Tmem18, Ggt1, Mrgprf, Abi1, Rbm6, Tcea1, Kin, Chmp7, Mvd, Ormdl3, Zzz3, Cotl1, Pfkfb3, Zfand1,
Snrk, Rpl28, Gorasp1, Srd5a1, Isg20l2, Hmga1, Zbtb11, Usp46, Dhcr24, Tnrc6b, Hk1, Zkscan6, Pten, Fkbp1a, Iscu, Mef2a, Mms22l, Lypla1, Spr, Nme8, Zfp830, Atp5pf, Axin1, Arfgap3, Rint1,
Pigu, Arhgap26, Coro2a, Homer3, H2az2, Slc22a5, Commd5, Cmtr1, Mre11a, Vsig8, Tgm2, Pgls, Ddx6, Rec8, Ltn1, Eapp, Ttc23, Unc13b, Ormdl2, Cdip1, Nhlrc3, Vrk3, Pars2, Rnf126, Smdt1,
Sipa1l3, Csrp2, Peli1, Pphln1, Pcid2, Traf7, Ccng1, Txn1, Zfp148, Exosc8, Msl2, Bnc2, Aunip, Rhbdf1, Mvb12a, Cth, Asf1a, Tab2, Ccdc146, BC024139, Qki, Bicd2, Cdipt, Aph1b, Zfand4,
Ribc2, Lyrm7, Ufl1, Tbcd, Anp32b, Stard4, Atxn7l1, Zdhhc24, Psmd14, Cyp1a1, Esyt2, Cop1, Mtarc2, Flii, Zfp661, Idh3g, Sun3, Slc25a10, Erp29, Susd6, Sugct, Adtrp, Gsdmd, Rab5c, Arl3,
Gnl3, Ddit4l, Hnrnpk, Endov, Atp5f1c, Plaur, Dlc1, 2310057M21Rik, Kank2, Synrg, Mettl9, Srsf10, Sart1, Ubqln2, Mob2, Epha7, Fmc1, Trim2, Iffo2, Casp2, Rab11fip2, P4ha1, Tesmin, Fbxo33, Vps29,
Acads, Spdye4b, Edf1, Gm10549, Mmd, Anapc2, Dars2, Arid1b, Sars2, Sec62, Cad, Thap1, Hinfp, R3hdm1, Zfpl1, BC049762, Dip2c, Wdr25, Nudt5, Ankrd28, Plxna2, Polr2a, Spdl1, Cdx1, Ncbp2as2,
Cmas, Ciao1, Glrx5, Kdm2b, Moap1, Foxo4, Rbck1, Rab18, Yy1, Gabpb2, Cspp1, Snx16, Cenpn, Pip5k1a, Zfp408, Ercc6l2, Thnsl1, Ppara, Nwd1, Dhx15, Copb1, Dsp, Klhdc3, Ptpn4, Usp34,
Api5, Rb1cc1, Rps6ka2, Slc60a2b, Pbld1, Rpusd1, Syngr1, Tmed7, Rtn3, Kctd2, Senp3, Pum3, Ptpdc1, Nup153, Diaph3, Aatf, Cntnap1, Snx13, Fkbp4, Slc26a11, Eef1d, Bcap29, Eif2b3, Dnajb5, Raly,
Pabpc1, Dusp14, Sdad1, Gm20517, Phkb, Kctd21, Vamp8, Josd1, Zfp397, Lpar6, Cdv3, Rsph4a, Uvrag, Prickle4, Tacc1, Sned1, Kctd6, Ggta1, Nedd9, Vdac3, Fzd7, Rreb1, Ahcy, Nr6a1, Setdb2,
Cops4, Rxylt1, Rassf3, Myorg, Acp5, Gsto1, Hsbp1, Mettl16, Rxrg, Vps16, Fbxo22, Sbno1, Cxxc1, Fam219a, Mapkap1, Slc30a8, Pgbd5, 1110004F10Rik, Uvssa, Numb, Cdc50a, Gm10717, Sapcd2, Tor1aip2, Cntrob,
Bphl, St14, Nipa2, Ppp3ca, Rpl13a, Secisbp2, Lrrc58, Ces1b, Ppp1r16a, Pla2g6, Rnf166, Ccdc30, Ephx2, Tubd1, Scarb2, Atf1, Acad12, Bcl2l2, Cebpz, Ap1s1, Cluh, Otulinl, Inava, Klhdc8b, Nhej1,
Uchl5, Ehd1, Dmxl1, Nr1d1, Twf1, Pole, Lsm2, Alg6, Egr1, Tnfrsf19, Ncstn, Pmpcb, Slpi, Smndc1, Dohh, Mcph1, Pnpla7, Ube2a, Edem3, Ankrd52, Eefsec, Gmpr2, Dock9, Snrpe, Ncapg,
Rnf26, Bicdl1, Gba2, Tbccd1, Sik1, Tipin, Elp1, Micu2, Gins1, Ldlrap1, Spice1, Atg5, Senp2, Ltv1, Etfb, Pou2f1, Mrtfb, Ccar1, Exoc7, Snx5, Btf3l4, Mad2l1, Ddx42, Ezh2, Mtg1,
Rpl27, Gxylt1, Pcf11, Slc39a13, Tenm2, Pard6b, Scap, Zranb1, Cramp1, Hnrnph2, Pkmyt1, Nsun6, Samd10, Slc37a2, Hspa14, Otulin, Nanp, Mpc2, Trpm8, Pak4, Nhp2, Atp5f1e, Wipf3, Ppp6c, Ccdc85c,
Prpsap2, Ap5s1, Evpl, Fgd1, Angel2, Prkx, Itm2b, Tdrd1, Ift81, Ctbs, Etfdh, Nectin2, Rbm33, Mier3, Kiaa0895, Mgst1, Zic4, Prom1, Get4, Ivns1abp, Sppl3, Mrpl49, Kank1, Zfas1, Fam216a,
Gpr107, Kmt2d, Hps5, Gm14137, Afap1, Cirsr, Pcsk4, Cited4, Rpn2, Trip10, Phldb2, Kbtbd2, Actb, Hjurp, Klhl24, Ssr4, Atf4, Pank2, Ppcdc, Bbox1, Rnpep, Psmd11, Pde3b, Tmf1, Agpat4,
Kyat3, Cers2, Pacs2, Sufu, Nrp2, Prn, Ap2a2, Golga7, Prickle1, Taf4, Tmem203, Ggnbp2, Cideb, Ddx56, Vps18, Seh1l, Usf2, Hdgf, Atp8a1, Kifap3, Lgi4, Med22, Zfp395, Oxr1, Edc4,
Cers6, Pigq, Vldlr, Slc30a6, Gak, Actn1, Rbm7, Atf7ip, Crnn, Ell, Cd2bp2, Garem1, Sepsecs, Fhit, Pard3b, Tprg1l, Hmgb1, Gpr137c, Pcyox1, Sac3d1, Aox1, Snx1, Gpn3, Atl3, Elmo2,
Stmn1, Prpf19, Irf6, Coa5, Mmab, Ccna2, Ergic1, AW554918, Pdp1, Aldh16a1, Atp6v1g1, Lactb2, Gltp, Retreg2, Gtf2h3, Gpr108, Dennd5a, Hnrnpu, Dpy19l1, Slc25a39, Ap5z1, Kiaa0100, Rtn4, Ubqln4, Stambpl1,
Arhgap6, Siah1a, Fut8, Stap2, Rsad1, Limk1, Aamdc, Rapgef6, Txnl1, Fbxo21, Arhgap21, Ppan, Tmem176b, Cenpf, Synj1, Hexd, Slc16a1, Tpd52l1, Tgs1, Ppp3r1, Taf3, Eef1g, Urb2, Cars2, Cbr2,
Spindoc, Mknk2, Mbip, Ppp1r42, Maged1, Wdr4, Agap1, Vgll4, Cfap184, Rev1, Impact, Bud23, Pex16, Nfkb2, Arid5a, Csf1, Cyp2w1, Ndufa10, Lrpprc, Tmprss2, Tmem87b, Chd4, Ppwd1, Tent2, Tmem107,
Glud1, Nr4a3, Bag1, Foxp1, Guk1, Vcpip1, Shld1, Abl1, Rap1gap, Rpl22, Fau, Strbp, Psmd5, Eftud2, Pde8a, Upf3a, Rab35, Lrrc20, Polh, Ap2m1, Nudt19, Cyp51, Bbs5, Kdm8, Thrb,
Rnf40, Tln1, Rora, Hpgd, Syt12, Polr2l, Arhgef16, Bclaf1, Asnsd1, Mthfd1, Bet1l, Cpt1a, Nek9, Cav2, Spg11, Hmgb4, Txnl4a, Lrrc28, Gimap6, Ccdc136, Zfp7, Gnb2, Arhgap1, Lins1, Lig4,
Hat1, Mrps14, Fzd6, Eif4a3, Pot1a, Zbtb26, Ptpn13, Nectin1, Ippk, Strn3, Aspscr1, Rpl34, Ppp4r1, Kctd15, Dhrs4, Rrbp1, Tsen54, Nfx1, Haus7, Ccnd1, H13, Ttll11, Sde2, Crkl, Senp1
